microRNA: cfa-miR-8873b
Species: Canis lupus familiaris
Database: miRDB v6.0
Method: targets predicted by MirTarget, scored from 50 to 100; a score above 80 is most likely real

Predicted targets, score 80 to 90 (1):
ASAP1

Transcript models since retired from RefSeq, score 80 or more (2):
XM_014114613, XM_014118634
